Senescence-Associated Secretory Phenotype (SASP)
Homo sapiens, Harmonizome dataset Reactome Pathways

Link: http://www.reactome.org/PathwayBrowser/#/R-HSA-2559582
Set type: pathway
Association: protein-pathway associations from curated pathways
Measurement: association by literature curation

Genes (75):
- ANAPC2 (anaphase promoting complex subunit 2)
- H2AX (H2A.X variant histone)
- RPS6KA3 (ribosomal protein S6 kinase A3)
- CCNA2 (cyclin A2)
- ANAPC11 (anaphase promoting complex subunit 11)
- CDKN2D (cyclin dependent kinase inhibitor 2D)
- CEBPB (CCAAT enhancer binding protein beta)
- H2BC4 (H2B clustered histone 4)
- NFKB1 (nuclear factor kappa B subunit 1)
- H2BC21 (H2B clustered histone 21)
- H2BC12 (H2B clustered histone 12)
- ANAPC4 (anaphase promoting complex subunit 4)
- RPS6KA1 (ribosomal protein S6 kinase A1)
- H2BC13 (H2B clustered histone 13)
- CDC23 (cell division cycle 23)
- UBE2D1 (ubiquitin conjugating enzyme E2 D1)
- H2BC5 (H2B clustered histone 5)
- H2AC4 (H2A clustered histone 4)
- IL6 (interleukin 6)
- H4C1 (H4 clustered histone 1)
- CXCL8 (C-X-C motif chemokine ligand 8)
- H2BC15 (H2B clustered histone 15)
- RPS27A (ribosomal protein S27a)
- FOS (Fos proto-oncogene, AP-1 transcription factor subunit)
- H2AB1 (H2A.B variant histone 1)
- CDK4 (cyclin dependent kinase 4)
- ANAPC1 (anaphase promoting complex subunit 1)
- H2BC17 (H2B clustered histone 17)
- CDC26 (cell division cycle 26)
- H2BC9 (H2B clustered histone 9)
- H2AC14 (H2A clustered histone 14)
- H2AC18 (H2A clustered histone 18)
- H2BC1 (H2B clustered histone 1)
- UBC (ubiquitin C)
- UBA52 (ubiquitin A-52 residue ribosomal protein fusion product 1)
- H2BC14 (H2B clustered histone 14)
- UBE2C (ubiquitin conjugating enzyme E2 C)
- IGFBP7 (insulin like growth factor binding protein 7)
- MAPK1 (mitogen-activated protein kinase 1)
- MAPK3 (mitogen-activated protein kinase 3)
- ANAPC10 (anaphase promoting complex subunit 10)
- H2AZ1 (H2A.Z variant histone 1)
- CDKN2C (cyclin dependent kinase inhibitor 2C)
- JUN (Jun proto-oncogene, AP-1 transcription factor subunit)
- H2BC11 (H2B clustered histone 11)
- H2AC20 (H2A clustered histone 20)
- EHMT2 (euchromatic histone lysine methyltransferase 2)
- H2AC7 (H2A clustered histone 7)
- CDK6 (cyclin dependent kinase 6)
- CDKN1A (cyclin dependent kinase inhibitor 1A)
- ANAPC7 (anaphase promoting complex subunit 7)
- STAT3 (signal transducer and activator of transcription 3)
- CDC16 (cell division cycle 16)
- RPS6KA2 (ribosomal protein S6 kinase A2)
- H2BC12L (H2B clustered histone 12 like)
- IL1A (interleukin 1 alpha)
- RELA (RELA proto-oncogene, NF-kB subunit)
- CDKN2A (cyclin dependent kinase inhibitor 2A)
- UBE2E1 (ubiquitin conjugating enzyme E2 E1)
- CDK2 (cyclin dependent kinase 2)
- MAPK7 (mitogen-activated protein kinase 7)
- EHMT1 (euchromatic histone lysine methyltransferase 1)
- H3C15 (H3 clustered histone 15)
- H3-3A (H3.3 histone A)
- H2BC3 (H2B clustered histone 3)
- CDC27 (cell division cycle 27)
- CDKN2B (cyclin dependent kinase inhibitor 2B)
- H2AC6 (H2A clustered histone 6)
- FZR1 (fizzy and cell division cycle 20 related 1)
- ANAPC5 (anaphase promoting complex subunit 5)
- H3C1 (H3 clustered histone 1)
- H2BC26 (H2B clustered histone 26)
- CDKN1B (cyclin dependent kinase inhibitor 1B)
- CCNA1 (cyclin A1)
- UBB (ubiquitin B)
